Organism: Homo sapiens
Source: Harmonizome dataset GO Biological Process Annotations 2023
Set type: biological process
Association: gene-biological process associations from curated gene annotations
Measurement: association by literature curation

Genes (11):
HHEX, NIBAN2, DAB2IP, PDCD6, NEDD4, MMRN2, EPN2, PTPN1, HGS, EMILIN1, CADM4

Gene set: negative regulation of vascular endothelial growth factor receptor signaling pathway
Any process that stops, prevents, or reduces the frequency, rate or extent of vascular endothelial growth factor receptor signaling pathway activity. (Gene Ontology, GO_0030948)
Link: http://amigo.geneontology.org/amigo/term/GO_0030948
